Gene list: morphological abnormality of the middle ear
Species: Homo sapiens
Database: Harmonizome dataset GWASdb SNP-Phenotype Associations
Description: An abnormality of the morphology or structure of the middle ear. (Human Phenotype Ontology, HP_0008609)
Link: http://jjwanglab.org/gwasdb/gwasdb2/gwasdb2/go_trait/HP:0008609
Set type: phenotype
Association: gene-phenotype associations by manual GWAS curation
Measurement: genetic association by data aggregation from genome-wide association and other genetic association studies

Genes (49):
HLA-DRA, NOTCH4, HLA-DPA1, STAT4, TNPO3, PSORS1C1, AGER, TNXB, CD247, TNIP1, HLA-DPB1, RELN, SOX5, HSPA1L, WHR1, HLA-DQB2, ZNF383, MSH5, GRB10, TSBP1, PRRC2A, OPCML, ZNF527, CDH18, DYSF,
SMAD3, CNDP2, DGKQ, RBMS3, ASAP1, ZNF423, SLIT3, GALNT17, CACNA2D1, SFSWAP, ARMC9, TSPAN16, IRAK2, NOL10, CHODL, NPAS3, ZNF585A, C1QB, CDYL2, SUSD3, CADPS2, FBXO32, HPGDS, IL12RB2
